Organism: Caenorhabditis elegans
Source: WormEnrichr library GO Biological Process 2018
Set type: genes annotated to a Gene Ontology biological process

Genes (9):
- ceh-18 (Homeobox protein ceh-18;POU domain protein)
- egrh-1 (Early growth response factor homolog 1)
- inx-14 (Innexin-14)
- inx-22 (Innexin)
- kin-2 (cAMP-dependent protein kinase regulatory subunit)
- oma-1 (CCCH-type zinc finger protein oma-1)
- oma-2 (CCCH-type zinc finger protein oma-2)
- pde-6 (Phosphodiesterase;putative 3',5'-cyclic phosphodiesterase pde-6)
- wee-1.3 (Membrane-associated tyrosine- and threonine-specific cdc2-inhibitory kinase wee-1.3)

Set: negative regulation of oocyte maturation (GO:1900194)
